Gene list: MP_ABSENT_MYOCARDIAL_TRABECULAE
Species: Mus musculus
Database: MSigDB 2026.2.Mm, Mammalian Phenotype Ontology
Description: absence of the supporting bundles of muscular fibers lining the walls of the heart
Exact source: MP:0000293

Members (22):
- Tmod1 (tropomodulin 1)
- Mapk14 (mitogen-activated protein kinase 14)
- Ovol2 (ovo like zinc finger 2)
- Nr2f2 (nuclear receptor subfamily 2, group F, member 2)
- Nrg1 (neuregulin 1)
- Has2 (hyaluronan synthase 2)
- Aldh1a2 (aldehyde dehydrogenase family 1, subfamily A2)
- Ephb4 (Eph receptor B4)
- Gjc1 (gap junction protein, gamma 1)
- Erbb2 (erb-b2 receptor tyrosine kinase 2)
- Hand2 (heart and neural crest derivatives expressed 2)
- Arid1a (AT-rich interaction domain 1A)
- Hif1a (hypoxia inducible factor 1, alpha subunit)
- Nkx2-5 (NK2 homeobox 5)
- Htr2b (5-hydroxytryptamine (serotonin) receptor 2B)
- Erbb4 (erb-b2 receptor tyrosine kinase 4)
- Por (cytochrome p450 oxidoreductase)
- Angpt1 (angiopoietin 1)
- Tek (TEK receptor tyrosine kinase)
- Xbp1 (X-box binding protein 1)
- Ep300 (E1A binding protein p300)
- Efnb2 (ephrin B2)
